Gene list: threonine
Species: Homo sapiens
Database: Harmonizome dataset GeneRIF Biological Term Annotations
Set type: biological term
Association: gene-biological term associations from literature-supported statements describing functions of genes
Measurement: association by literature curation

Genes (128):
- CDK9 (cyclin dependent kinase 9)
- IL1B (interleukin 1 beta)
- PRKCA (protein kinase C alpha)
- ETS1 (ETS proto-oncogene 1, transcription factor)
- CTNNB1 (catenin beta 1)
- RPS6KB1 (ribosomal protein S6 kinase B1)
- GAB1 (GRB2 associated binding protein 1)
- SSTR5 (somatostatin receptor 5)
- CCL22 (C-C motif chemokine ligand 22)
- TP53 (tumor protein p53)
- MAP2K6 (mitogen-activated protein kinase kinase 6)
- RNF7 (ring finger protein 7)
- GDF9 (growth differentiation factor 9)
- ENG (endoglin)
- BMPR2 (bone morphogenetic protein receptor type 2)
- DYRK1B (dual specificity tyrosine phosphorylation regulated kinase 1B)
- AURKB (aurora kinase B)
- RAB7A (RAB7A, member RAS oncogene family)
- GJB6 (gap junction protein beta 6)
- THA1P (threonine aldolase 1, pseudogene)
- ACVRL1 (activin A receptor like type 1)
- BANF1 (barrier to autointegration nuclear assembly factor 1)
- PRSS50 (serine protease 50)
- TGFB1 (transforming growth factor beta 1)
- COP1 (COP1 E3 ubiquitin ligase)
- SOCS1 (suppressor of cytokine signaling 1)
- BRD4 (bromodomain containing 4)
- MYC (MYC proto-oncogene, bHLH transcription factor)
- ACVR1 (activin A receptor type 1)
- CHAT (choline O-acetyltransferase)
- NFKB1 (nuclear factor kappa B subunit 1)
- HPRT1 (hypoxanthine phosphoribosyltransferase 1)
- CHEK2 (checkpoint kinase 2)
- CSNK2B (casein kinase 2 beta)
- CDK1 (cyclin dependent kinase 1)
- FOXC1 (forkhead box C1)
- RAPSN (receptor associated protein of the synapse)
- NR1I3 (nuclear receptor subfamily 1 group I member 3)
- CHEK1 (checkpoint kinase 1)
- VRK2 (VRK serine/threonine kinase 2)
- ITGB3 (integrin subunit beta 3)
- MUC2 (mucin 2, oligomeric mucus/gel-forming)
- F9 (coagulation factor IX)
- ITGB1 (integrin subunit beta 1)
- CACNA1A (calcium voltage-gated channel subunit alpha1 A)
- HTT (huntingtin)
- CX3CR1 (C-X3-C motif chemokine receptor 1)
- TAL1 (TAL bHLH transcription factor 1, erythroid differentiation factor)
- NKX3-1 (NK3 homeobox 1)
- ASPG (asparaginase)
- ATP7B (ATPase copper transporting beta)
- BIRC5 (baculoviral IAP repeat containing 5)
- ADAM17 (ADAM metallopeptidase domain 17)
- RPTOR (regulatory associated protein of MTOR complex 1)
- EGFR (epidermal growth factor receptor)
- MPO (myeloperoxidase)
- NPM1 (nucleophosmin 1)
- KDM1A (lysine demethylase 1A)
- MAVS (mitochondrial antiviral signaling protein)
- AGRP (agouti related neuropeptide)
- PTHLH (parathyroid hormone like hormone)
- MT-ND4 (mitochondrially encoded NADH dehydrogenase 4)
- PRKCZ (protein kinase C zeta)
- SMAD4 (SMAD family member 4)
- PRKCE (protein kinase C epsilon)
- ITGA2B (integrin subunit alpha 2b)
- AURKA (aurora kinase A)
- CDC42 (cell division cycle 42)
- MET (MET proto-oncogene, receptor tyrosine kinase)
- TASP1 (taspase 1)
- KCNH2 (potassium voltage-gated channel subfamily H member 2)
- IRAK1 (interleukin 1 receptor associated kinase 1)
- CASP8 (caspase 8)
- SFTPB (surfactant protein B)
- NCF4 (neutrophil cytosolic factor 4)
- PIM1 (Pim-1 proto-oncogene, serine/threonine kinase)
- S100B (S100 calcium binding protein B)
- CDKN1B (cyclin dependent kinase inhibitor 1B)
- GSK3B (glycogen synthase kinase 3 beta)
- PEX13 (peroxisomal biogenesis factor 13)
- PRKCD (protein kinase C delta)
- CSNK2A1 (casein kinase 2 alpha 1)
- APOE (apolipoprotein E)
- SOD1 (superoxide dismutase 1)
- NOS3 (nitric oxide synthase 3)
- CDKN2A (cyclin dependent kinase inhibitor 2A)
- TIMP1 (TIMP metallopeptidase inhibitor 1)
- PPP2CA (protein phosphatase 2 catalytic subunit alpha)
- FGFR3 (fibroblast growth factor receptor 3)
- CRYGD (crystallin gamma D)
- SMARCD3 (SWI/SNF related BAF chromatin remodeling complex subunit D3)
- CLCNKB (chloride voltage-gated channel Kb)
- APP (amyloid beta precursor protein)
- MAPT (microtubule associated protein tau)
- MAP4K1 (mitogen-activated protein kinase kinase kinase kinase 1)
- VWF (von Willebrand factor)
- AKT1 (AKT serine/threonine kinase 1)
- STING1 (stimulator of interferon response cGAMP interactor 1)
- NLK (nemo like kinase)
- MFN2 (mitofusin 2)
- RIGI (RNA sensor RIG-I)
- CDK6 (cyclin dependent kinase 6)
- YY1 (YY1 transcription factor)
- GSK3A (glycogen synthase kinase 3 alpha)
- ESR1 (estrogen receptor 1)
- PLK1 (polo like kinase 1)
- PEA15 (proliferation and apoptosis adaptor protein 15)
- ITGB7 (integrin subunit beta 7)
- RUNX2 (RUNX family transcription factor 2)
- TNFRSF10A (TNF receptor superfamily member 10a)
- GAPDH (glyceraldehyde-3-phosphate dehydrogenase)
- NFKBIA (NFKB inhibitor alpha)
- PRKCB (protein kinase C beta)
- RET (ret proto-oncogene)
- TJP1 (tight junction protein 1)
- TF (transferrin)
- H1-5 (H1.5 linker histone, cluster member)
- ITGB2 (integrin subunit beta 2)
- CHUK (component of inhibitor of nuclear factor kappa B kinase complex)
- TIFA (TRAF interacting protein with forkhead associated domain)
- SREBF1 (sterol regulatory element binding transcription factor 1)
- AANAT (aralkylamine N-acetyltransferase)
- DCN (decorin)
- ARL6 (ARF like GTPase 6)
- MAPK8 (mitogen-activated protein kinase 8)
- AKT2 (AKT serine/threonine kinase 2)
- PIN1 (peptidylprolyl cis/trans isomerase, NIMA-interacting 1)
- IFNA2 (interferon alpha 2)
